Organism: Homo sapiens
Source: Harmonizome dataset GAD Gene-Disease Associations
Set type: disease
Association: gene-disease associations curated from genetic association studies
Measurement: genetic association by data aggregation from genome-wide association and other genetic association studies

Genes (7):
F2 HBB HLA-DQB1 HLA-DRB1 MTHFR NOS3 UGT1A1

Set: sickle cell anemia
OMIM mapping confirmed by DO. [LS]. (Human Disease Ontology, DOID_10923)
